# antennal lobe glomerulus VL1

Organism: Drosophila melanogaster
Source: Alliance of Genome Resources curated wild-type expression

Ventro-lateral glomerulus of the adult antennal lobe. It lies in the ventrolateral corner of the antennal lobe ventrolateral to glomerulus VA5 and ventromedial to the anterior compartment of glomerulus VL2.

Genes expressed here (2):
- Ir75d (Ionotropic receptor 75d): (adult stage, in situ reporter) PMID:21940430
- Ent2 (Equilibrative nucleoside transporter 2): (adult stage, in situ reporter) PMID:20371825

Identifier: FBbt:00003954
Synonyms: antennal glomerulus VL1
Parent terms: is a adult olfactory antennal lobe glomerulus; is a adult hygrosensory antennal lobe glomerulus
